# regulation of thyroid-stimulating hormone secretion

Organism: Canis lupus familiaris
Source: Gene Ontology annotations
Aspect: biological process
Evidence codes: ISS sequence or structural similarity

Any process that modulates the frequency, rate or extent of thyroid-stimulating hormone secretion.

Genes annotated directly (1):
- PAX8 (paired box 8): involved in, ISS

Identifier: GO:2000612
Synonyms: regulation of thyroid stimulating hormone secretion; regulation of TSH secretion
Parent terms: is a regulation of peptide hormone secretion
Regulates: regulates thyroid-stimulating hormone secretion
